LINC01220
Homo sapiens, Enrichr library lncHUB lncRNA Co-Expression

Set type: genes whose expression correlates most with the named gene across public RNA-seq samples
Resource: https://amp.pharm.mssm.edu/lnchub/

Genes (100):
- ACO2 (aconitase 2)
- ADGRG1 (adhesion G protein-coupled receptor G1)
- ANKRD9 (ankyrin repeat domain 9)
- AP5S1 (adaptor related protein complex 5 subunit sigma 1)
- ATP6AP2 (ATPase H+ transporting accessory protein 2)
- ATP6V0A4 (ATPase H+ transporting V0 subunit a4)
- ATP6V0B (ATPase H+ transporting V0 subunit b)
- ATP6V0C (ATPase H+ transporting V0 subunit c)
- ATP6V0D2 (ATPase H+ transporting V0 subunit d2)
- ATP6V1A (ATPase H+ transporting V1 subunit A)
- ATP6V1B1 (ATPase H+ transporting V1 subunit B1)
- ATP6V1D (ATPase H+ transporting V1 subunit D)
- ATP6V1E1 (ATPase H+ transporting V1 subunit E1)
- ATP6V1F (ATPase H+ transporting V1 subunit F)
- ATP6V1G3 (ATPase H+ transporting V1 subunit G3)
- BSND (barttin CLCNK type accessory subunit beta)
- C3orf18 (chromosome 3 open reading frame 18)
- C4orf36 (chromosome 4 open reading frame 36)
- CCDC134 (coiled-coil domain containing 134)
- CHCHD10 (coiled-coil-helix-coiled-coil-helix domain containing 10)
- CLCNKA (chloride voltage-gated channel Ka)
- CLCNKB (chloride voltage-gated channel Kb)
- CLNK (cytokine dependent hematopoietic cell linker)
- COQ9 (coenzyme Q9)
- COX8A (cytochrome c oxidase subunit 8A)
- COXFA4 (cytochrome c oxidase associated subunit FA4)
- DEFB1 (defensin beta 1)
- DGLUCY (D-glutamate cyclase)
- DLST (dihydrolipoamide S-succinyltransferase)
- DMRT2 (doublesex and mab-3 related transcription factor 2)
- DNAJC30 (DnaJ heat shock protein family (Hsp40) member C30)
- DNAJC4 (DnaJ heat shock protein family (Hsp40) member C4)
- DUSP15 (dual specificity phosphatase 15)
- EIF2B2 (eukaryotic translation initiation factor 2B subunit beta)
- ESRRA (estrogen related receptor alpha)
- FBXL9P (F-box and leucine rich repeat protein 9, pseudogene)
- FOXI1 (forkhead box I1)
- FOXI2 (forkhead box I2)
- FXYD2 (FXYD domain containing ion transport regulator 2)
- FXYD6-FXYD2 (FXYD6-FXYD2 readthrough)
- GATB (glutamyl-tRNA amidotransferase subunit B)
- GPAT3 (glycerol-3-phosphate acyltransferase 3)
- GPRC6A (G protein-coupled receptor class C group 6 member A)
- HACL2 (2-hydroxyacyl-CoA lyase 2)
- HAGHL (hydroxyacylglutathione hydrolase like)
- HSD11B2 (hydroxysteroid 11-beta dehydrogenase 2)
- INSYN1 (inhibitory synaptic factor 1)
- ISCA2 (iron-sulfur cluster assembly 2)
- KATNAL2 (katanin catalytic subunit A1 like 2)
- KLHL3 (kelch like family member 3)
- KLK15 (kallikrein related peptidase 15)
- KRTAP5-8 (keratin associated protein 5-8)
- LOC107983987 (small integral membrane protein 34B)
- LRMDA (leucine rich melanocyte differentiation associated)
- LURAP1 (leucine rich adaptor protein 1)
- MUL1 (mitochondrial E3 ubiquitin protein ligase 1)
- NDUFA6 (NADH:ubiquinone oxidoreductase subunit A6)
- NNT (nicotinamide nucleotide transhydrogenase)
- NUDT22 (nudix hydrolase 22)
- ODAD3 (outer dynein arm docking complex subunit 3)
- OGDH (oxoglutarate dehydrogenase)
- OGDHL (oxoglutarate dehydrogenase L)
- PACRG (parkin coregulated)
- PARVB (parvin beta)
- PLEKHB2 (pleckstrin homology domain containing B2)
- PPARGC1A (PPARG coactivator 1 alpha)
- PSKH1 (protein serine kinase H1)
- PTGR2 (prostaglandin reductase 2)
- PVALB (parvalbumin)
- PXK (PX domain containing serine/threonine kinase like)
- RAP1GAP (RAP1 GTPase activating protein)
- RILP (Rab interacting lysosomal protein)
- RNASEK (ribonuclease K)
- RRAGD (Ras related GTP binding D)
- RTP2 (receptor transporter protein 2)
- SCIN (scinderin)
- SLC25A11 (solute carrier family 25 member 11)
- SLC25A4 (solute carrier family 25 member 4)
- SLC27A1 (solute carrier family 27 member 1)
- SLC39A13 (solute carrier family 39 member 13)
- SLC43A2 (solute carrier family 43 member 2)
- SLC4A1 (solute carrier family 4 member 1 (Diego blood group))
- SMIM34 (small integral membrane protein 34)
- SMIM5 (small integral membrane protein 5)
- TANGO2 (transport and golgi organization 2 homolog)
- TBC1D1 (TBC1 domain family member 1)
- TBC1D14 (TBC1 domain family member 14)
- TEX264 (testis expressed 264, ER-phagy receptor)
- TMEM116 (transmembrane protein 116)
- TMEM129 (transmembrane protein 129, E3 ubiquitin ligase)
- TMEM143 (transmembrane protein 143)
- TMEM213 (transmembrane protein 213)
- TMEM38A (transmembrane protein 38A)
- TMEM51 (transmembrane protein 51)
- TMEM61 (transmembrane protein 61)
- TRIM50 (tripartite motif containing 50)
- VEGFB (vascular endothelial growth factor B)
- VPS18 (VPS18 core subunit of CORVET and HOPS complexes)
- ZC2HC1C (zinc finger C2HC-type containing 1C)
- ZFYVE1 (zinc finger FYVE-type containing 1)
